MSH4 (Saccharomyces cerevisiae): relations recorded in curated interaction databases

MSH4 interacts with CMD1 (BioGRID) [PMID 11474067]; CST9 (IntAct/BioGRID) [PMID 10943844]; MSH5 (IntAct/BioGRID) [PMID 9374523, 11283351]; NAB2 (BioGRID) [PMID 19840948]; UTP20 (BioGRID) [PMID 21724601].
MSH4 is in a complex with MSH5 (IntAct) [PMID 14681455, 17674148, 26686657].